Organism: Drosophila melanogaster
Source: Gene Ontology annotations
Aspect: biological process
Evidence codes: IGI genetic interaction; IMP mutant phenotype; IPI physical interaction

Genes annotated directly (1):
- TBPH (TAR DNA-binding protein-43 homolog): involved in, IGI with Map205 PMID:23333275; IMP PMID:23333275; IPI with Map205 PMID:23333275

Further genes annotated to more specific terms (9):
Art4 DENR Hr4 LKRSDH Lpt mir-14 pzg TP53INP trr

GO term: regulation of intracellular steroid hormone receptor signaling pathway
Any process that modulates the frequency, rate or extent of the activity of any intracellular steroid hormone receptor signaling pathway.
Identifier: GO:0033143
Parent terms: is a regulation of intracellular signal transduction
Regulates: regulates nuclear receptor-mediated steroid hormone signaling pathway
Child terms with annotated genes: negative regulation of intracellular steroid hormone receptor signaling pathway (3); positive regulation of intracellular steroid hormone receptor signaling pathway (6); regulation of ecdysone receptor signaling pathway (9)
